# angiofibromas

Organism: Homo sapiens
Source: Harmonizome dataset HPO Gene-Disease Associations
Set type: phenotype
Association: gene-phenotype associations by mapping disease genes to disease phenotypes
Measurement: association by data aggregation

Angiofibroma consist of many often dilated vessels. (Human Phenotype Ontology, HP_0010615)

Genes (17):
AKT1, HRAS, KLLN, KRAS, KRT17, MEN1, MLH1, MSH2, MSH6, PIK3CA, PLCD1, PTEN, SDHB, SDHC, SDHD, TSC1, TSC2

Link: http://compbio.charite.de/hpoweb/showterm?id=HP:0010615
